GO term: monocarboxylic acid metabolic process
Species: Escherichia coli K-12
Database: Gene Ontology annotations
Description: The chemical reactions and pathways involving monocarboxylic acids, any organic acid containing one carboxyl (COOH) group or anion (COO-).
Identifier: GO:0032787
Synonyms: monocarboxylate metabolic process; monocarboxylic acid metabolism
Parent terms: is a carboxylic acid metabolic process
Child terms with annotated genes: acetate metabolic process (10); lactate metabolic process (10); pyruvate metabolic process (22); fatty acid metabolic process (58); biotin metabolic process (10); bile acid metabolic process (1); glycolate metabolic process (7); pantothenate metabolic process (7); formate metabolic process (26); D-gluconate metabolic process (1); glucuronate metabolic process (7); shikimate metabolic process (2); 3,4-dihydroxybenzoate metabolic process (2); D-galacturonate metabolic process (7); glyoxylate metabolic process (12); monocarboxylic acid catabolic process (99); monocarboxylic acid biosynthetic process (45)
Aspect: biological process
Evidence codes: IDA direct assay; IEA electronic annotation

Genes annotated directly (2):
- paaH (3-hydroxyadipyl-CoA dehydrogenase): involved in, IEA
- yigI (acyl-CoA thioesterase YigI): involved in, IDA PMID:35876515

Further genes annotated to more specific terms (197):
fdoG, bioB, fabF, hcaB, aroD, yjhG, MadA, ydiJ, fadD, fabZ, lpd, yidR, paaZ, paaF, pfkA, uxaA, pabA, ydiB, fabD, prpB, murQ, paaY, ydiF, ackA, lipA,
acpS, panE, bioD, panZ, hybA, plsB, ldhA, fixB, hycC, scpC, yjhH, panB, fabR, aceA, bioH, fabH, glk, yciA, hyfD, hyfB, dgoT, idnO, dgoA, ydiR, hcaF,
acnB, kdgK, idnD, ydiO, dgoK, mdh, dcuC, anmK, prpE, gpmM, caiA, paaX, dfp, aceF, fadA, kduI, scpB, gcl, hyfI, fabI, paaG, fadJ, hycF, hdhA, glcF,
ydjH, creC, uxuA, acs, fdoI, ygcQ, bioF, caiD, birA, dld, mhpC, acpT, tdcD, lipB, hyfG, ubiC, focA, uxuB, ytjC, fabG, gph, uxaB, accB, edd, acpP,
pabC, ykgF, fdhF, poxB, fabA, gnsB, idnK, dgoD, accA, pgk, mhpE, eno, aceB, atoD, hycD, accC, ygbM, mhpB, hyi, lgoD, pykF, fbaA, fabB, fadH, gpmA,
tpiA, fadI, cfa, garR, prpC, tesB, fdnI, prpR, yagE, adhE, fdoH, glxR, ilvC, paaB, uxaC, pgi, atoA, gapA, focB, pta, glcB, paaC, aceE, fadM, idnT,
mhpF, fadB, hycG, acpH, ygcU, mhpA, paaJ, panC, glcD, yagF, aceK, panD, lldD, paaK, aas, glcE, pykA, glxK, pfkB, oxc, hcaE, paaE, plsX, pabB, hycE,
hyfC, fadE, prpD, bioA, mhpD, paaA, hcaC, fadK, fdnH, hyfE, acnA, hcaD, aroE, accD, kduD, bioC, paaI, fdnG, hyfF, hycB, bidA, paaD
